# growth cone lamellipodium

Organism: Mus musculus
Source: Gene Ontology annotations
Aspect: cellular component
Evidence codes: ISO sequence orthology

A thin sheetlike process extended by the leading edge of an axonal or dendritic growth cone; contains a dense meshwork of actin filaments.

Genes annotated directly (3):
- Apbb1 (amyloid beta precursor protein binding family B member 1): located in, ISO
- App (amyloid beta precursor protein): located in, ISO
- Ppp1r9a (protein phosphatase 1, regulatory subunit 9A): located in, ISO

Identifier: GO:1990761
Parent terms: is a lamellipodium; is a neuron projection; part of growth cone
